# GNGT1

Organism: Homo sapiens
Source: Harmonizome dataset NURSA Protein-Protein Interactions
Set type: interacting protein
Association: protein-protein associations by co-occurrence of proteins in complexes recovered using IP-MS
Measurement: protein complex by immuno-precipitation followed by mass spectrometry

guanine nucleotide binding protein (G protein), gamma transducing activity polypeptide 1. Heterotrimeric guanine nucleotide-binding proteins (G proteins) transduce extracellular signals received by transmembrane receptors to effector proteins. Transducin is a guanine nucleotide-binding protein found specifically in rod outer segments, where it mediates activation by rhodopsin of a cyclic GTP-specific (guanosine monophosphate) phosphodiesterase. Transducin is also referred to as GMPase. GNGT1 encodes the gamma subunit of transducin (Hurley et al., 1984 [PubMed 6438626]; Scherer et al., 1996 [PubMed 8661128]).[supplied by OMIM, Mar 2008] (NCBI Entrez Gene Database, 2792)

Genes (1):
- CCDC157 (coiled-coil domain containing 157)

Link: http://www.ncbi.nlm.nih.gov/gene/2792
